Organism: Sus scrofa
Source: Gene Ontology annotations
Aspect: biological process
Evidence codes: IBA biological aspect of ancestor; IEA electronic annotation; IMP mutant phenotype

Genes annotated directly (2):
- ECSCR: involved in, IBA
- TNF (tumor necrosis factor): involved in, IMP PMID:16034134

Genes annotated directly: involved in, IEA (10):
PLCG1, RGCC, NGFR, THBS1, FASLG, PRKCI, F3, CD40, TGFB1, CCL2

GO term: positive regulation of endothelial cell apoptotic process
Any process that activates or increases the frequency, rate or extent of endothelial cell apoptotic process.
Identifier: GO:2000353
Synonyms: positive regulation of apoptosis of endothelial cells; positive regulation of endothelial cell programmed cell death by apoptosis; positive regulation of killing of endothelial cells; positive regulation of programmed cell death of endothelial cells by apoptosis; positive regulation of programmed cell death, endothelial cells
Parent terms: is a positive regulation of apoptotic process; is a regulation of endothelial cell apoptotic process
Regulates: positively regulates endothelial cell apoptotic process
